# autophagosome assembly

Organism: Aspergillus nidulans FGSC A4
Source: Gene Ontology annotations
Aspect: biological process
Evidence codes: IBA biological aspect of ancestor; IEA electronic annotation

The formation of a double membrane-bounded structure, the autophagosome, that occurs when a specialized membrane sac, called the isolation membrane, starts to enclose a portion of the cytoplasm.

Genes annotated directly (3):
- ANIA_04832 (multidomain presynaptic cytomatrix related protein): involved in, IEA
- atg13: involved in, IEA
- atg16: involved in, IEA

Genes annotated directly: involved in, IBA; IEA (7):
atg12 atg1 atg4 ANIA_04709 atg11 atg3 vac8

Genes annotated directly: involved in, IBA (11):
- atg17
- atg8
- ANIA_10728 (ATG3/ATG10 family protein)
- ANIA_04281 (Rab family GTPase ypt1)
- atg2 (protein atg2)
- atg5
- ANIA_10213 (beclin 1)
- atg7
- ANIA_00861 (autophagy-related protein 27)
- ANIA_02280 (autophagy-related protein 101)
- ANIA_00405 (EMC6 family protein)

Further genes annotated to more specific terms (5):
atg18 hsv2 atg9 ANIA_07602 ANIA_05912

Identifier: GO:0000045
Synonyms: autophagic vacuole assembly; autophagosome biosynthesis; autophagosome formation
Parent terms: is a organelle assembly; is a autophagosome organization
Child terms with annotated genes: protein localization to phagophore assembly site (7)
